GO term: 10-formyltetrahydrofolate biosynthetic process
Species: Xenopus tropicalis
Database: Gene Ontology annotations
Description: The chemical reactions and pathways resulting in the formation of 10-formyltetrahydrofolate, the formylated derivative of tetrahydrofolate.
Identifier: GO:0009257
Synonyms: 10-formyl-THF biosynthesis; 10-formyl-THF biosynthetic process; 10-formyltetrahydrofolate anabolism; 10-formyltetrahydrofolate biosynthesis; 10-formyltetrahydrofolate formation; 10-formyltetrahydrofolate synthesis
Parent terms: is a 10-formyltetrahydrofolate metabolic process; is a dicarboxylic acid biosynthetic process; is a tetrahydrofolate biosynthetic process
Aspect: biological process
Evidence codes: IBA biological aspect of ancestor; IEA electronic annotation

Genes annotated directly (2):
- mthfd1 (methylenetetrahydrofolate dehydrogenase (NADP+ dependent) 1, methenyltetrahydrofolate cyclohydrolase, formyltetrahydrofolate synthetase): acts upstream of or within, IEA
- mthfd1l (methylenetetrahydrofolate dehydrogenase (NADP+ dependent) 1 like): involved in, IBA
